microRNA set: ASB7
Species: Homo sapiens
Database: miEAA, miRTarBase mature

microRNAs (17):
- hsa-miR-188-5p
- hsa-miR-2276-5p
- hsa-miR-3927-5p
- hsa-miR-4292
- hsa-miR-4308
- hsa-miR-5001-3p
- hsa-miR-5193
- hsa-miR-580-5p
- hsa-miR-6512-5p
- hsa-miR-660-3p
- hsa-miR-6778-3p
- hsa-miR-6791-3p
- hsa-miR-6791-5p
- hsa-miR-6829-3p
- hsa-miR-6836-3p
- hsa-miR-6866-3p
- hsa-miR-9-3p
